cGMP-dependent protein kinase activity
Mus musculus, Gene Ontology annotations

cGMP dependent catalysis of the reaction: ATP + a protein = ADP + a phosphoprotein.

Identifier: GO:0004692
Parent terms: is a cyclic nucleotide-dependent protein kinase activity
Aspect: molecular function
Evidence codes: IDA direct assay; IEA electronic annotation; IMP mutant phenotype; ISO sequence orthology

Genes annotated directly (2):
- Prkg1 (protein kinase, cGMP-dependent, type I): enables, IDA (has input Gkap1) PMID:10671526; IEA; ISO
- Prkg2 (protein kinase, cGMP-dependent, type II): enables, IMP (part of biological regulation; directly positively regulates 6-pyruvoyltetrahydropterin synthase activity) PMID:10531334; IEA; ISO; ISO (part of biological regulation; directly positively regulates sepiapterin reductase (NADP+) activity) PMID:8137944; 1 more
